Organism: Candida albicans SC5314
Source: Gene Ontology annotations
Aspect: cellular component
Evidence codes: IBA biological aspect of ancestor

Genes annotated directly (2):
- CAALFM_C103140WA (uncharacterized protein): part of, IBA
- CAALFM_C302580CA (uncharacterized protein): part of, IBA

GO term: BLOC-1 complex
A protein complex required for the biogenesis of specialized organelles of the endosomal-lysosomal system, such as melanosomes and platelet dense granules. Many of the protein subunits are conserved between mouse and human; the mouse complex contains the Pallidin, Muted, Cappuccino, Dysbindin, Snapin, BLOS1, BLOS2, AND BLOS3 proteins.
Identifier: GO:0031083
Parent terms: is a BLOC complex
